Organism: Homo sapiens
Source: Harmonizome dataset GeneRIF Biological Term Annotations
Set type: biological term
Association: gene-biological term associations from literature-supported statements describing functions of genes
Measurement: association by literature curation

Genes (38):
- TAS1R3 (taste 1 receptor member 3)
- LACRT (lacritin)
- MIR143 (microRNA 143)
- SFTPD (surfactant protein D)
- LALBA (lactalbumin alpha)
- SDC1 (syndecan 1)
- TNFSF12 (TNF superfamily member 12)
- BIRC5 (baculoviral IAP repeat containing 5)
- STAT3 (signal transducer and activator of transcription 3)
- TNF (tumor necrosis factor)
- KCNK3 (potassium two pore domain channel subfamily K member 3)
- DNAJB1P1 (DNAJB1 pseudogene 1)
- MIR330 (microRNA 330)
- CEMP1 (cementum protein 1)
- HIF1A (hypoxia inducible factor 1 subunit alpha)
- PEA15 (proliferation and apoptosis adaptor protein 15)
- MIR145 (microRNA 145)
- TGFB1 (transforming growth factor beta 1)
- FGF2 (fibroblast growth factor 2)
- CASP3 (caspase 3)
- TNFRSF12A (TNF receptor superfamily member 12A)
- UCK1 (uridine-cytidine kinase 1)
- ALB (albumin)
- TTR (transthyretin)
- SCNN1D (sodium channel epithelial 1 subunit delta)
- HSPBP1 (HSPA (Hsp70) binding protein 1)
- SOD1 (superoxide dismutase 1)
- ADRB2 (adrenoceptor beta 2)
- DOT1L (DOT1 like histone lysine methyltransferase)
- AKT1 (AKT serine/threonine kinase 1)
- TTC1 (tetratricopeptide repeat domain 1)
- AGO2 (argonaute RISC catalytic component 2)
- JUN (Jun proto-oncogene, AP-1 transcription factor subunit)
- KITLG (KIT ligand)
- HPSE (heparanase)
- NCAM1 (neural cell adhesion molecule 1)
- CMA1 (chymase 1)
- APLP1 (amyloid beta precursor like protein 1)

Set: chemically
